Relations of Homo sapiens VPS11 in curated interaction databases, through Pathway Commons

VPS11 interacts with APP (IntAct) [PMID 32814053]; BACE1 (IntAct) [PMID 16965550]; BCAR1 (IntAct/BioGRID/HPRD) [PMID 16169070]; BMI1 (IntAct/BioGRID) [PMID 22493164]; BMT2 (IntAct/BioGRID) [PMID 28514442]; C3orf18 (BioGRID) [PMID 33961781]; CAMSAP3 (IntAct/BioGRID) [PMID 26496610]; CCDC92 (BioGRID) [PMID 33961781]; CHAT (IntAct) [PMID 32814053]; CSTA (BioGRID) [PMID 33961781]; CYS1 (BioGRID) [PMID 33961781]; DNAJB6 (IntAct) [PMID 32814053]; ECPAS (BioGRID) [PMID 20682791]; EDNRA (BioGRID) [PMID 9645692]; ESR2 (BioGRID) [PMID 29509190]; EZR (BioGRID) [PMID 21148287]; FGFR3 (IntAct) [PMID 32814053]; GGA3 (BioGRID) [PMID 16996030]; GRSF1 (BioGRID) [PMID 32645484]; GSN (IntAct) [PMID 32814053]; GTF2I (IntAct/BioGRID) [PMID 26496610]; H2AP (BioGRID) [PMID 33961781]; HOOK1 (BioGRID) [PMID 35831314]; HOOK3 (BioGRID) [PMID 35831314]; HRAS (IntAct) [PMID 32814053].
VPS11 interacts with ISOC2 (IntAct/BioGRID) [PMID 28514442, 33961781]; KDM1A (IntAct/BioGRID) [PMID 23455924]; KLF11 (IntAct) [PMID 32814053]; KRTAP10-3 (BioGRID) [PMID 25416956]; KRTAP10-8 (IntAct/BioGRID) [PMID 25416956, 32296183]; LRRC61 (BioGRID) [PMID 33961781]; LRSAM1 (IntAct/BioGRID) [PMID 22493164]; LSM1 (BIND/IntAct/BioGRID/HPRD) [PMID 15231747]; MARK3 (IntAct/BioGRID/HPRD) [PMID 16169070]; MID1IP1 (BioGRID) [PMID 33961781]; MON1B (IntAct/BioGRID) [PMID 20434987]; MOV10 (BioGRID) [PMID 22658674]; MSN (BioGRID) [PMID 21148287]; NOTCH1 (IntAct/BioGRID) [PMID 23022380]; NTRK1 (BioGRID) [PMID 25921289]; NXF1 (BioGRID) [PMID 22658674]; PARL (BioGRID) [PMID 33961781]; PARVA (IntAct/BioGRID) [PMID 26186194, 28514442, 33961781]; PECAM1 (IntAct) [PMID 32814053]; PLEKHM1 (IntAct/BioGRID) [PMID 28325809, 33452816]; PSME1 (BioGRID) [PMID 33961781]; RAB11A (BioGRID) [PMID 35662671]; RAB5A (BioGRID) [PMID 34079125]; RAB7A (BioGRID) [PMID 25445562, 28325809, 35662671]; RAB9A (BioGRID) [PMID 34079125].
VPS11 interacts with RANBP17 (BioGRID) [PMID 22939629]; RDX (BioGRID) [PMID 21148287]; RILP (IntAct/BioGRID) [PMID 25445562]; RLBP1 (BioGRID) [PMID 33961781]; RNF166 (BioGRID) [PMID 26186194]; RNF181 (IntAct/BioGRID) [PMID 22493164]; RNF7 (BioGRID) [PMID 33961781]; RTL10 (BioGRID) [PMID 33961781]; S100A4 (BioGRID) [PMID 33961781]; SCRIB (IntAct/BioGRID) [PMID 26496610]; SCYL3 (BioGRID) [PMID 33961781]; SHMT2 (BioGRID) [PMID 22658674]; SPRED1 (IntAct) [PMID 32814053]; STX17 (IntAct/BioGRID) [PMID 24554770]; STX1A (BIND/BioGRID/HPRD) [PMID 14623309, 17027648]; STX6 (BIND/HPRD) [PMID 14623309]; STX7 (BIND/IntAct/BioGRID/HPRD) [PMID 11382755, 14623309]; STX8 (BIND/HPRD) [PMID 14623309]; STXBP1 (BioGRID) [PMID 17027648]; TFAP2B (IntAct/HPRD) [PMID 16169070]; TGFBRAP1 (IntAct/BioGRID) [PMID 25266290, 26186194, 26463206, 26496610, 28514442, 33961781 and 1 more]; THRSP (BioGRID) [PMID 33961781]; TICAM1 (BioGRID) [PMID 33961781]; TMEM266 (IntAct/BioGRID) [PMID 28514442, 33961781]; TRIM32 (IntAct/BioGRID) [PMID 22493164].
VPS11 interacts with TRIM67 (BioGRID) [PMID 36215168]; TSG101 (IntAct/BioGRID) [PMID 19549727]; TTC9C (BioGRID) [PMID 33961781]; UBE2D2 (BioGRID) [PMID 29643511]; UBE2K (IntAct) [PMID 32814053]; UBE2L3 (BioGRID) [PMID 29643511]; UBE2U (IntAct/BioGRID) [PMID 19549727]; UVRAG (BioGRID/HPRD) [PMID 18552835]; VIM (IntAct) [PMID 32814053]; VPS16 (IntAct/BioGRID/HPRD) [PMID 11382755, 23901104, 26463206, 26496610, 33961781, 35271311]; VPS18 (IntAct/BioGRID/HPRD) [PMID 11382755, 23901104, 25783203, 26186194, 26496610, 28514442 and 4 more]; VPS33A (IntAct/BioGRID/HPRD) [PMID 11382755, 26463206, 26496610, 29778605, 33961781, 35271311]; VPS39 (IntAct/BioGRID) [PMID 22939629, 23901104, 26186194, 26463206, 28514442, 32296183 and 3 more]; VPS41 (IntAct/BioGRID) [PMID 25500191, 26186194, 26463206, 28514442, 28931724, 33422265 and 1 more]; VPS45 (BIND/HPRD) [PMID 14623309]; VPS8 (IntAct/BioGRID) [PMID 26463206, 26496610, 28931724, 35271311, 35831314]; WWP2 (BioGRID) [PMID 22939629]; ZNF263 (IntAct/BioGRID) [PMID 28514442, 33961781]; ZRANB1 (BioGRID) [PMID 35944360]; ZUP1 (BioGRID) [PMID 29576527].
VPS11 is in a complex with EEA1 (CORUM) [PMID 16143105]; RAB5A (CORUM) [PMID 16143105]; STX7 (CORUM) [PMID 11382755]; TGFBRAP1 (IntAct/CORUM) [PMID 14681455, 23351085, 26463206, 29778605, 31092635]; VPS16 (IntAct/CORUM) [PMID 11382755, 14681455, 16143105, 23351085, 24554770, 26463206 and 2 more]; VPS18 (IntAct/CORUM) [PMID 11382755, 14681455, 16143105, 23351085, 24554770, 26463206 and 2 more]; VPS33A (IntAct/CORUM) [PMID 14681455, 23351085, 24554770, 26463206, 29778605, 31092635]; VPS39 (IntAct/CORUM) [PMID 14681455, 16143105, 23351085, 24554770, 26463206, 29778605]; VPS41 (IntAct/CORUM) [PMID 14681455, 23351085, 24554770, 26463206, 29778605]; VPS8 (IntAct/CORUM) [PMID 14681455, 23351085, 26463206, 29778605, 31092635].